Set: ZNF618 human tf ARCHS4 coexpression
Species: Homo sapiens
Database: Enrichr library ARCHS4 TFs Coexp
Set type: genes whose expression correlates most with the named gene across public RNA-seq samples
Resource: http://amp.pharm.mssm.edu/archs4

Genes (299):
NKAIN1, CTXN1, RP4-535B20.2, POU3F3, OTX2, TUBBP5, ZNF219, B4GALNT4, DCLK2, RP11-147I11.1, NLRP4, TCAF1, RPL17, BOD1, AGPAT4, PLPPR3, RPL9P28, LRRN1, TUBB8P7, GNAZ, CDON, IRX1, TECTA, SOX1, GEMIN5,
AC007365.4, FIMP1, H1-8, NES, RP11-490K7.4, SHROOM2, KATNA1, MKRN6P, MTND3P25, ZNF532, ELAVL3, SUPT20HL2, ZNF423, GDF11, RP11-283C24.2, SIX3, RSF1, NR2F2, GAL3ST4, GNG4, LLGL1, CPLANE1, MYT1, FZD3, TUBB2B,
MIDN, TUBB8P8, AC092933.3, ACTL8, RP1-52D1.1, DPYSL5, GAREM2, NIPSNAP1, EPHB3, TRIM24, DDAH2, DLGAP4, RP11-228M15.1, MAP1B, PXDN, RCOR2, TUBB7P, SBK1, LENG9, POU2F1, ZNF840P, KIAA1549, NLRP8, TSPAN18, ZSCAN18,
PABPN1L, ZNF462, ELFN1, FAM171A2, RND2, PROSER1, CACNA1H, AC005086.2, ZNF608, PADI6, PRR36, SCRT1, NAV1, ZP2, ZAR1, RP11-296O14.1, IL17RD, PBX1, UBE2R2, SAMD14, UPF3B, LUC7L3, IGF2BP2, RPL38P3, RP11-397E7.1,
SLC38A8, PHF14, MAP6, AC069154.4, IGDCC3, PHF21B, ARVCF, RGMA, VANGL2, MARK4, RPL3P4, NDUFA5P11, SIGLEC22P, UCHL1, SMARCA4, CAMSAP1, KPNA7, RP5-1041C10.3, ZIC1, IRX2, DPYSL3, IGLON5, DBN1, BCLAF3, MEIS3,
SEMA5B, ZP4, EPHB2, C1orf226, CNTFR, MAGEF1, ABI2, CTD-2218G20.1, SSBP3, PNISR, ANKRD13B, DRAXIN, RPL13, RPL17P37, APC2, ZP3, ZNF48, RP11-757C15.4, PTOV1, MYH10, CBX2, FAM222B, TUBA1A, RADIL, PRRC2C,
AC073657.1, NACAD, INSM1, NCAPD2P1, DPYSL4, MAGED4B, ITSN1, RILPL1, SLC24A4, RP11-377K22.2, MARCKSL1, KIF5C, CFAP210, CDH4, GNAS, TUBB8B, PEBP1P3, COL26A1, PATZ1, RP11-195C7.2, NPIPA3, RP11-345K20.2, TUBB8P9, MEX3A, GJD2,
TSPAN11, BCL2L10, KYAT1, BCL9, INA, CENPV, ASTL, GPC2, DACH1, NPM1P26, BTG4, RP11-723O4.6, AFDN, ZFHX2, BMP15, SOX2, LHX5, GPSM1, SPINK9, FRMD4A, HIC2, ZFTA, NDN, ACCSL, HES5,
PALM, EBF3, PIK3R3, SPSB4, IGFBP2, SUGT1P2, SRGAP3, KIAA1191, ADAMTS7, CTB-50L17.2, SALL2, RP11-302F12.1, ARK2C, AP4B1, CSNK1E, CRMP1, DTX3, TRIM36, ZP1, MATCAP1, RNF122, KIAA1958, H3P6, ZAR1L, AL132640.1,
EMX2, GTF2IP1, NDUFB4P12, FBN3, BOC, PCGF2, NLRP5, CACNB3, REC114, CCNB3, HAP1, EXTL3, HNRNPA1P40, MACROH2A2, NXN, DNMT1, RPL36AP33, PPDPF, MDK, NLRP9, NEO1, DCHS1, ZC3H8, TENM3, CHD7,
RPL17P25, CD276, TIMM9P2, MYEF2, PGM5P2, NRXN1, GDF9, RPS15AP40, RP5-878I13.1, LHX2, DMRTA2, MVK, EFS, GPR39, NLGN2, TENM4, TENT4A, TPRXL, RP11-240E2.2, SOBP, RPS15AP38, EZHIP, GPR173, RP11-83M16.1, SDK2,
TUBB8P10, RP11-325O24.5, CELF5, AC007394.3, AUTS2, TTC3, WEE2, PLA2G4B, RP11-383G10.3, MINDY2, MAB21L3, EBLN1, C11orf40, GTF2IRD1, SOX12, SOX13, CNIH2, GRIK5, NICOL1, ZBTB46, KIRREL2, NLRP13, GLI2, CRB2
